# positive regulation of acute inflammatory response to antigenic stimulus

Organism: Mus musculus
Source: miEAA, miRPathDB GO Biological process mature

microRNAs (6):
mmu-miR-148a-3p mmu-miR-148b-3p mmu-miR-152-3p mmu-miR-1960 mmu-miR-378a-3p mmu-miR-509-5p
